# autosomal recessive osteopetrosis 8

Organism: Homo sapiens
Source: Rat Genome Database disease ontology annotations
Evidence codes: IAGP association of genotype and phenotype; ISS sequence or structural similarity

An osteopetrosis characterized by autosomal recessive inheritance that has material basis in homozygous mutation in the SNX10 gene on chromosome 7p15.

Genes annotated directly (1):
- SNX10 (sorting nexin 10): IAGP from OMIM; IAGP from ClinVar PMID:22499339; IAGP from ClinVar PMID:23123320; 3 more

Identifier: DOID:0110940
Synonyms: OPTB8; SNX10-RELATED CONDITION
Parent terms: is a autosomal recessive disease; is a osteopetrosis
